Organism: Mus musculus (genes given as human orthologs)
Source: Harmonizome dataset MPO Gene-Phenotype Associations
Set type: phenotype
Association: gene-phenotype associations from phenotyping studies of knockout mice
Measurement: association by various assays depending on phenotype

Genes (8):
KITLG, TP53, MOS, PTEN, COP1, DND1, HIVEP3, DCLRE1A

Gene set: increased teratoma incidence
higher than normal incidence of generally benign germ cell-derived tumors of male or female containing derivatives from all three germ layers with differentiation in the malignant form being poor; malignant tumors are highly metatstatic (Mammalian Phenotype Ontology, MP_0002627)
Link: http://www.informatics.jax.org/searches/Phat.cgi?id=MP:0002627
